Autosomal dominant spastic paraplegia type 42
Homo sapiens, Orphanet rare diseases and associated genes

A pure form of hereditary spastic paraplegia characterized by slowly progressive spastic paraplegia of lower extremities with an age of onset ranging from childhood to adulthood and patients presenting with spastic gait, increased tendon reflexes in lower limbs, extensor plantar response, weakness and atrophy of lower limb muscles and, in rare cases, pes cavus. No abnormalities are noted on magnetic resonance imaging.

Identifier: ORPHA:171863
Parent terms: is a Autosomal dominant pure spastic paraplegia

Associated genes (1):
- SLC33A1 (solute carrier family 33 member 1): disease-causing germline mutation(s), PMID:19061983
